Organism: Escherichia coli K-12
Source: Gene Ontology annotations
Aspect: biological process
Evidence codes: IBA biological aspect of ancestor; IDA direct assay; IEA electronic annotation

Genes annotated directly (1):
- nadK (NAD kinase): acts upstream of or within, IDA PMID:11488932 | involved in, IEA; IBA

GO term: NADP+ biosynthetic process
The chemical reactions and pathways resulting in the formation of nicotinamide adenine dinucleotide phosphate (NADP+) from NAD+. NADP+ is a coenzyme that interconverts with its reduced form, NADPH, in many redox and biosynthetic reactions.
Identifier: GO:0006741
Synonyms: NADP (oxidized) biosynthesis; NADP (oxidized) biosynthetic process; NADP (reduced) biosynthesis; NADP (reduced) biosynthetic process; NADP anabolism; NADP biosynthesis
Parent terms: is a purine nucleotide biosynthetic process; is a NADP+ metabolic process; is a nicotinamide nucleotide biosynthetic process; is a NAD+ metabolic process
